Transcription factor: Mdm2 (MDM2 proto-oncogene)
Species: Mus musculus
Database: TFLink, small-scale evidence

Targets (1):
- Trp53 (transformation related protein 53): inferred by curator [TRRUST]; PMID 11781307, 29087512
